Organism: Homo sapiens
Source: ENCORI (starBase), predicted sites supported by Argonaute CLIP-seq

Targets (1821):
BTN2A1, ZNF623, FKBP1B, STAU1, NUP155, RBSN, PRRC2C, ZNF254, ZSCAN25, GALNT2, FERRY3, NAA40, SUSD6, CNIH1, C2orf68, PDLIM7, DUSP3, SBF1, NEDD4, FBXL12, LIFR, SOWAHA, TMEM143, CDC6, KLHL36,
NID2, UBE2B, WASHC4, PARD6B, KLHL15, IGSF3, IGF1R, CLUH, LY6K, PUS7L, ATP6V1F, ARID3B, ANKRD52, MAP3K9, SUGT1, CYP2U1, TET3, CHRAC1, PRLR, LRRC59, WDR41, IFT54, MGA, ADARB1, CCNY,
GIPC1, ENTREP3, CYRIB, FAM3C, MARK3, AGL, UBXN7, MBOAT2, PSMD11, SOX13, RASGRP1, GPR63, HOXB7, CTNNA1, CD164, RTKN, PLA2G3, PIEZO2, ST3GAL1, GDAP2, PPP1R16B, ARHGAP19, SFXN2, DOCK10, SLC25A24,
TIMM17B, RTTN, SIGMAR1, GPAT3, GAN, ZMYM2, FHIP2A, VPS37B, STX17, GALNT1, PDSS1, SH3GL1, MYCL, TENT2, OXA1L, SENP5, MED24, ERGIC1, AKNA, SOBP, SYNJ2BP, GTPBP2, EIF2S3, COL15A1, SUPT5H,
METTL9, TMEM161B, NHLRC3, RAB40B, CHM, CLP1, PAFAH2, CEP85L, SPINDOC, TPP1, TRIM33, KBTBD6, JOSD1, PRR22, RNF13, TUBB4A, MMS22L, NECTIN2, SMAD6, ZFP37, RNF7, TAOK1, NNT, ZNF24, ZNF585A,
TP53, MAPK11, PKD1, ZNRF3, FIGNL2, CASP3, SREK1IP1, SLC38A9, TMEM256-PLSCR3, MEF2D, DVL3, SRL, DHTKD1, CLDN1, BLOC1S4, AC068580.4, NRAS, CPEB3, SESN2, TSC22D2, XYLT2, CCDC71L, P4HA2, CPA4, NHLRC2,
SNX25, PTBP2, GMPPA, DUSP1, ZNF516, SLC35A2, ARFGEF2, LTN1, HAND1, CD59, DNAJA2, NANP, KLHDC3, CNTNAP1, NKIRAS2, KCTD10, MYOF, POLL, ARHGAP28, CARNMT1, ZNF609, ERH, STX6, SUV39H2, ADGRG1,
NEDD4L, PDZD8, PDHB, COL5A2, DDHD1, PEX11B, GATM, SORT1, ZNF276, PRKCE, PVR, FRAT2, PI4K2B, PXDN, LCOR, MTDH, MTUS1, PCNA, FADS2, ARPP21, L2HGDH, SLC38A1, SYT1, RNF170, FRS2,
SREBF2, SEPTIN8, HOOK1, MDFI, ZNF566, SARM1, SLC30A4, RORC, RBM12B, PCNX1, CYP2R1, PAQR3, HOXA9, USP12, ZSWIM6, TRIM32, SACK1G, TFRC, POU2F1, ACVR1C, KLHL24, WDR73, EIF1AD, RBMS2, BPNT2,
ZNF320, CBX5, PIGN, ANKRD49, RND3, TK2, KCNJ11, XK, SMG1, GPR137B, MRPS6, NUP160, KMT2C, USP47, C6orf120, GOPC, TRAM2, CFL2, PGS1, RUFY2, ST13, HIF1AN, RIMOC1, ARRDC4, CDH1,
BSDC1, KIF21B, PSME4, KLHL23, HSPB7, WASL, SAMD12, EFNB3, PGAP3, PREX1, NUP43, PTAR1, PEG10, MAN2A1, AGO4, TMEM65, ANKRD50, SMIM12, CHST3, EHF, SLC6A1, PPTC7, PLEKHG6, SELENON, CBARP,
ARID1B, NPTX1, CBLL1, IGDCC4, INO80, CERCAM, STYX, ZNF91, GLUL, MDM2, RTCA, DPY19L4, TCEAL8, ATG16L1, VPS13B, SRXN1, ARPIN-AP3S2, SOCS7, RGMB, KLHL9, SIX4, MED13L, MEX3D, MLXIP, RAMAC,
EIF1AX, SPATA2, CNOT6, MNT, FOXN3, TNRC6B, LRIG3, RPRD1A, OGG1, RUNX1T1, ARHGEF12, PER2, LGR4, YWHAE, ADAMTS19, DTX2, ATP6V1G1, SYNCRIP, RB1CC1, KCMF1, OCRL, RANBP2, KLK6, AURKB, TBC1D9B,
TRIM13, IGF2BP1, ZNF341, FAM222B, CPOX, TBC1D12, MPZL3, TBL1XR1, ABL2, FAM219A, TMPPE, POLR2D, RASSF8, GPR157, HTD2, PLXNC1, GPR107, SMYD4, WBP1, NXPH1, KDM6B, ATP13A3, PHC3, ASCC3, ACVR2A,
SIKE1, TAF5, NME6, SLC5A6, ASPNAT, LHFPL2, PTGS2, MMACHC, MIDN, C3orf52, SLC60A1, PRR5-ARHGAP8, SLC75A1, CCND1, IQANK1, PCNP, EIF5B, RSKR, RAB3IP, DMD, LYPD3, FASTK, FKBP10, SNX1, ACP1,
DOT1L, MXD1, CDKN1A, MTURN, OTULIN, WWP2, DOCK1, SREK1, ZBTB16, MDM4, ONECUT3, CHD7, WIPF2, MARS1, ZDHHC16, MEX3A, ZKSCAN8, NECTIN3, CCR7, KCNC4, ZNF618, HMGA2, NME4, COQ9, PSME3,
DDX19A, NUMBL, GOLGA7, LASP1, RNF125, CSNK1E, MAPK1, MATR3, CPSF1, FZD3, SPIN1, PSMB2, MGLL, SMIM3, GSTCD, IFNLR1, SLC2A3, MIOS, SLC35D4, PFKFB3, SLC25A4, UBE4B, YIPF3, RAP2C, PTCHD1,
CDC25B, COL3A1, MIDEAS, FZD4, E2F2, RNF144B, MTNAP1, DMTF1, SUDS3, DNAJB9, SNX10, MYORG, ZFP36L1, PPAT, USP24, MFNG, SRP68, MCFD2, PBRM1, PDPR, MYO19, ERRFI1, SETX, RALGAPB, SECISBP2L,
BCCIP, FAM234B, DUSP4, H2AZ2, GNG5, ANGPTL2, KMT2A, DNAJC1, ULK3, KIF2A, GAD1, FAM135A, ATOSB, ZNF543, AASDHPPT, CDC50A, LRRC8B, REEP3, SRD5A1, TNFAIP3, MLLT11, CAMKV, HYOU1, LRRC3, CHAC2,
ATP7B, TARBP2, NEK4, MAML3, SYT5, GRB10, HDLBP, CNOT11, BRWD1, ADRB3, LARP1, TMED10, TMEM138, LRRC20, NEMP1, CCT2, TRIM41, JAM3, ADA, ENSA, SLC6A15, UHRF1, PHACTR4, BEND4, SNAP23,
APPBP2, NISCH, ASH1L, RAB22A, MAP1B, ATXN7L3B, RBPMS, REL, GSPT1, TK1, E2F6, CRKL, ZNF507, UFL1, CEP57, UBE2O, C8orf58, IFT80, ATP2A2, VAPA, GGA3, SMARCC1, KPNA4, GRPEL2, SMUG1,
KCTD15, CUX1, PIAS4, PHTF2, SASS6, TP53INP1, MSI2, EXOC5, BZW2, YAP1, NAT14, PAPSS2, PDLIM4, PCBP4, GNA13, MMGT1, EHBP1, LSM6, TRIB2, ZBTB10, F11R, ACE, SOWAHC, KIAA1549L, NDUFS1,
ZC3H6, EEF2K, ANKRD13C, PNP, EOGT, HOXB4, RRP1B, SPCS3, TMX1, POU2AF1, FNIP1, ZNF652, ILRUN, HMGA1, SLC16A14, CTSL, PABPC3, FBXW2, ERC1, SOCS6, SEC11A, GAS7, MOGS, SUV39H1, EIF4EBP2,
TMEM167A, SCML1, UBFD1, TOR1AIP2, BRWD3, ZBTB5, HEG1, STAT2, CNOT2, POGZ, AC004805.1, CEP290, LRRC10, TRRAP, UBE2G2, FXYD5, PGM3, PAPPA, ARIH1, SEMA4C, STRBP, PPIL2, ABHD2, DNMT3A, MARVELD2,
ADIPOR2, ZNF526, REPIN1, TRAPPC2, NRARP, ESPL1, IKZF2, MARCKSL1, ALDOC, NR6A1, FIGN, PORCN, ANO6, ASAP2, VAV3, MTMR4, HELZ, CD276, TRABD, EEA1, EYA3, AL592490.1, GSE1, SSX2IP, CEBPG,
ZDHHC9, AEN, BRF2, DCPH1, LBR, ZBTB26, ENDOD1, FGD6, CHUK, NCLN, GRHL2, NUP153, KDM3A, CRLF3, SFT2D3, MOCS3, ZFYVE16, SRD5A3, POLA2, KAT6A, SUCO, RRM2, SURF4, STK4, CBL,
TWSG1, POM121C, GRAMD1B, ANKS1A, PRTG, CSNK1G1, ARK2C, SLMAP, PLD3, FAS, SLC12A5, RANBP17, ERGIC2, AC018523.2, LRFN4, TOB2, ATP5MC2, TXLNA, KSR2, SLC7A6, CELF2, HABP4, COG5, C11orf86, SLCO5A1,
IRF4, DNMBP, AL160269.1, IDS, TEAD1, DUSP16, FGFR1, ITPRID2, PCDH20, MRPS25, GOLGA8A, NDFIP2, CEBPD, RAB8B, VHL, TMCO6, AC012184.2, BIRC3, MEST, BROX, SMAP2, TUBGCP3, RAPGEF5, ATP2B2, ITGA1,
SKP2, FOXP2, PRR13, CHURC1, MPST, TGFBR2, ALG8, ATP5MJ, CYTH3, MTMR2, USP10, RHOB, ZNF823, OSBPL3, TMTC3, VPS33A, TP53INP2, VPS25, TLN1, CDV3, ZNF512B, NAB1, SLC25A10, NIPA1, LMNB1,
CUL4A, SERBP1, HOXC11, ZNF28, HELLS, TMEM121B, CYSTM1, INPP5A, CLCN5, SLC25A44, SMCR8, CTDSPL2, PRDM1, FKTN, SLC25A32, FNDC3A, PAFAH1B2, RPUSD3, MLLT10, SERPINB9, DPH1, MTMR14, MRPS16, PUDP, SLX1B,
MTX3, MAP3K3, PAK3, PRDM2, PACS1, PHLDB2, AIFM1, RPUSD2, HMGXB4, SPATA13, PURG, PRKAA1, FNDC3B, LRRC41, H2AC15, MLYCD, BEGAIN, ADM, B4GAT1, SPRING1, DARS2, MET, FLRT2, WNT9A, LRRFIP1,
CRTAP, IMPACT, FBXO32, ACVR2B, ZNF70, ECHDC1, ZNF655, TTYH3, CRCP, ALDH1L2, ATP6V1D, UBXN8, ADAMTS5, LINGO1, IQGAP3, TNRC6A, TMC7, NMNAT2, WDR48, CREB3L2, LIN28B, NAPEPLD, LIMD1, CD200R1, HMGCS1,
TM7SF2, PDE4B, SP1, TMEM41A, PIK3IP1, SAE1, TSC1, TTLL11, LONRF2, OSMR, SNX11, MEIS2, PIGA, DEF8, AL139011.2, ANO7, MYCN, PIGU, STIMATE, ACBD5, API5, GNPTAB, SEC14L1, RAC1, VGLL3,
AC012213.5, PPP1R15B, ZNF689, EDN1, CELF1, ZBTB24, CAPN15, ITGA2, CREBRF, PHF8, IPO9, GNB4, LIMD2, FUT8, IGF2, RNF217, NCOA3, BCL9L, DDX3X, SCML2, TRAPPC10, TET2, YTHDF3, NEK7, TMOD2,
PM20D2, TBKBP1, S100PBP, ABHD17C, XKR8, SMIM13, RICTOR, ABHD14B, NLK, GGA2, HYCC1, NRCAM, PARP9, CLDN12, CRTC3, PRMT2IP, EGLN2, PLEKHA8, EFCAB14, AHCYL2, ACER3, INTS2, GPATCH8, ETFDH, SUPT4H1,
BCL9, MIB1, NAA10, SNX16, PARD6G, CANT1, PLD6, SELENOT, PLXND1, ROCK1, ZNF644, ZNF275, SLC48A1, MARS2, AC004687.2, LYN, AC022400.5, SPRYD7, NLN, HIPK2, PATL1, GOLT1B, MTF2, VEZT, ZBTB4,
TNKS, AC244197.3, RABEP1, ELAVL3, MYSM1, CREM, ATXN7L3, SLC44A1, ITGAV, PLEKHH1, C19orf47, DKK3, SESN3, CBX2, CCND2, MTFR1, NEK9, SLC37A4, LATS2, LOXL3, MYH10, STING1, AURKA, CEP55, IFITM10,
DIP2A, ABCC5, TBX5, XPOT, EDA, FUS, SETD1A, PLPP6, DNAJB1, ZCCHC3, NSD1, ZFYVE26, HIP1, RAB39A, CECR2, STARD13, ABCA3, ARHGAP8, ABRAXAS2, SFSWAP, ABCC2, RNF20, MAP3K1, PDLIM5, RPH3A,
NDST2, SLC35F5, PSKH1, EPN2, MFSD2B, RPL23A, ETV3, CTPS2, POLD3, IGDCC3, TIRAP, MFAP3L, CALM1, TCF4, EMB, SBNO2, OSBPL2, ACAD9, STK40, NEO1, MAGT1, ZNF318, PPP3CA, KCNC1, HOMER2,
STEAP2, THRA, MED28, MAPRE1, TMEM255A, MAP4K4, CBFA2T3, RNF38, TMED4, RAB25, C3orf38, ATPAF1, RFC1, TTLL4, AFF4, BCL2L2, MAPK8IP1, BACH2, RASSF3, KLF9, MED8, PLEKHO1, TUSC2, TGFBR1, GPX7,
PPARGC1B, PBX3, UBE2R2, DCBLD2, ARHGAP18, BZW1, CDCP1, FAM217B, CEMIP2, THBS1, UBTD2, PCYOX1L, CD74, DENND5B, AC048338.2, SMARCAD1, SSH1, BRCA2, RBM19, ZNF257, ATG9A, ARCN1, DIMT1, WBP2, HOXC10,
SLC35B4, ZNF641, CAP2, ZCCHC24, MBD2, STIL, SLC30A6, CDCA7L, PMP22, ATOSA, PDCD11, CTDSPL, DUSP9, BLOC1S6, ACTA1, H6PD, RNF44, SLC22A23, MIER2, ADCY9, ATR, USP22, DST, DAPP1, RBM38,
PRKAA2, CDC42SE1, GPN1, DET1, COLGALT1, UTP25, GPR137, STARD3NL, SALL4, XIAP, ADAM11, STEAP3, WDR47, MISP3, SH3TC1, TSC22D3, CTNS, UGCG, TDP1, OXCT1, RALB, LETM1, SCN8A, ATG10, EIF4EBP1,
CMC2, ZFHX2, LRRC17, RPS6KA2, PARS2, JUNB, ZNF200, HOMEZ, CRAMP1, CLASP1, CCL7, RNF122, EPHA4, AAK1, COPB1, LIN52, TLNRD1, VAMP3, CDC25A, PDCD4, SLX1A, TGFBR3, TP53I11, CHTOP, RAB3GAP2,
CLOCK, DAZAP2, PSENEN, AC113554.1, RPIA, NAA20, SLC35G1, C1orf21, UTRN, TIA1, DRAM1, SRGN, LAMA1, ZNF260, SCD, PGAP2, AC068547.1, PBX1, PDE12, GYG2, SLC7A11, POM121, CLCN6, ACTB, MKLN1,
C19orf12, HUWE1, USO1, AMD1, ENTPD7, SYNPO2L, ADRB1, AIDA, GJC1, RIF1, JCAD, RPS6KB2, TAF9B, PFKFB4, NR1D2, ISL1, ZNF8, ICMT, IDH2, GMNN, DENND11, VASH2, SMIM8, CXCL8, RDX,
PGAP6, EIF2AK3, CCL22, BRD3, PKN2, KRAS, AGO1, NQO1, MTTP, ZBTB39, ANKFY1, KGD4, SLC66A1, APH1A, CHIC1, SIRAL2, HS2ST1, PCYOX1, ZC3HAV1, SLC31A1, PLXNA1, TRANK1, RPRD1B, SLC25A12, RAD9A,
PSD3, NAP1L1, TOPBP1, LRIG2, ADAMTS4, EPS15L1, CDCA8, E2F7, ANKRA2, PDCD6-AHRR, AAGAB, HNRNPC, ZNF280B, NAA30, TEX261, PLA2G15, XPR1, KCTD2, TLCD3A, NOL4L, SNRNP200, PAG1, SLC1A4, SULF2, DORIP1,
SLC30A1, SLC25A40, PPP4C, KIAA0319L, PALD1, SDE2, PRKD3, B3GNT5, ZNF704, RNF123, BMPR1A, CLCC1, STMN1, WDR37, ELOVL4, TXLNG, NAA15, USP9X, IRAK2, KIFC2, LEPROTL1, MZT2B, KPNA1, AC069544.1, SLC27A3,
SLC12A9, ITGB8, RFX6, THEM4, SUCLG2, UNC5A, SOCS4, PDP2, IFI44L, ARL10, HOXA10, RNF213, OLR1, SKA2, RRN3, PNPLA3, TNFRSF1B, RNF8, TMEM135, PPP2R2A, CRY2, NPHP3, TADA1, PLEKHG4, GEMIN7,
ATF3, PPP2R5C, PDIA3, COL6A3, COQ7, ADAM15, TECPR2, AHRR, SUB1, KDM5B, TGM2, SIMC1, A1CF, ESRP2, OTUD3, VCF1, WIPI2, PXMP4, KCNK6, TMED5, AC104581.2, CHD3, FNTB, ERCC6, PRRX1,
ZNF740, ISLR, TSPAN18, LNPK, PLCB2, COL4A1, YOD1, LDLR, LPIN2, ZNF620, C18orf21, ZNF155, FNIP2, CNOT4, CPEB2, CLVS2, PCGF3, RAB11FIP4, COL1A2, ATP2B4, TMEM127, CCSAP, SLC31A2, ZBTB37, KHNYN,
IRS2, INSR, UBE2K, GALC, SHISA5, DDOST, NR4A1, VOPP1, TRIM9, ARHGAP20, AC132217.2, MED6, ALDH3B2, HOXD1, DENND6A, PLAGL2, NRP2, ADD2, ZNF264, PARP14, GBF1, SMOC1, ZCCHC10, ACAP3, PDGFB,
PPP3R1, GPAT4, RMI2, ARPP19, SPTSSB, GDA, RHPN2, DPAGT1, ZFP36, CCNJ, AKAP13, POLE, TRIB1, AC048338.1, SLC16A9, MGAT4A, REEP4, ISCA2, RAD18, ZNF518A, RPL22L1, NUFIP2, WIPI1, GLS, DDX19B,
SF3B1, INO80D, FBXO22, UGGT1, CDC34, LPGAT1, PHLPP2, LRRC1, XKR7, EDEM3, FGR, IQCB1, APC2, UBXN2B, ETNK1, ATP2B1, PCTP, SPON2, MTHFD2, COL4A2, POLR3A, TRIM5, SETD7, CS, TRIM37,
SLC11A2, PTCHD4, SCAMP5, ZNF792, HAS2, LAMC1, GYS1, HNRNPLL, AP5B1, SOAT1, ELK4, ARL4D, TULP4, GIT2, C19orf53, PRKAB2, AC068946.2, MCUR1, LARP4B, UQCC2, RAB40C, STAM2, ST3GAL4, YAF2, FKBP3,
KREMEN1, PDE2A, GRIN3A, ATL3, PITPNM3, FGF5, BACE2, SLF2, RNF114, PRKAR2A, PRSS22, BACH1, ONECUT2, CMAS, DYRK1A, FAM219B, CALCOCO2, RPP14, ADGRL4, FUT9, PTPRU, MTCH1, BRMS1L, LIPH, ZNF202,
AXIN2, PPIL4, TMPO, MSN, HOXA1, CDIN1, ZNF17, ZNF197, DUSP6, RGS16, TRUB1, CDK8, SKIL, SCN2B, MANEAL, CALD1, SLC37A3, CENPK, G3BP1, CCSER1, MEAK7, SLC35D2, MON2, VAV2, LAMP2,
ZNF587, OSBP2, AC013489.1, CDK16, ZNF697, KIAA0930, POLR3D, TNFSF10, ZSWIM4, RGMA, SLC41A2, REV3L, CEP120, DNAJB14, LSM11, ATXN1L, OPA3, SFMBT1, EGLN3, PLEKHA3, ABCC10, COX10, SYNJ1, CNTRL, CTSB,
RHOBTB3, AIMP1, PRNP, CTSA, IRGQ, IP6K2, GPX8, TMX3, TOLLIP, ZBTB6, ABHD18, RUFY3, EFHD2, WNT2B, GDAP1, MUC1, MOB4, MBTPS2, DDI2, DZIP1, COL1A1, MRTFB, KCTD19, SZRD1, ELF4,
MPPED1, DNAJB11, HECTD4, LZTS2, AP3S2, LIG1, AHCTF1, EIF3J, DOCK5, DICER1, EIF4G2, SUOX, MSMO1, MIER1, COL24A1, OTUD4, IGF2BP3, IL6R, USP44, GALNT10, BMP5, SARAF, SPRED2, BNIP3L, ATP6V1B2,
TRIM65, CCNF, MGME1, CISH, HIC1, SBNO1, E2F5, UTY, CHD9, SPTBN1, NT5DC3, LRRC23, FBXO46, CALU, BTF3L4, SLC10A7, KPNA5, DYRK2, FADS3, ZNF710, BTG2, DCUN1D2, DLC1, ZNF253, TGOLN2,
NTN4, SYT7, NSD3, PKN3, ANKRD46, WDR6, HCFC2, DLST, MAPK6, STK26, ASAP1, FOXP1, HOXB13, MBD6, GNS, STOX2, GLMN, ULK2, CDC42EP3, ACP3, BCAP29, SAMTOR, DDN, BIN3, HSD3B7,
BCL10, NRTN, LBH, LNX1, RALY, GOLGA4, RTL10, CMTM6, HNRNPF, IGF2BP2, TBC1D13, PABIR2, MFSD8, SDC3, GRK3, THEM6, LEPROT, PMF1, ZCCHC9, HOMER1, ABT1, SPOPL, NUP98, SLC4A7, RNFT1,
GXYLT1, DNTTIP2, MATCAP1, UBE2D3, ARHGAP12, TST, NFAT5, SIK1, DNAAF9, RBFOX2, FBXO45, ARHGEF39, INPP5B, LDB3, ZNF862, MARCKS, PPP1R2, PMAIP1, ST7, LTBP2, HMGCR, CDK6, LTAP1, CSNK2A1, SH3BGRL2,
AREL1, SALL1, SLCO1A2, ARHGEF7, SMCHD1, PGRMC1, ATF7IP, RPUSD1, COL4A6, PNN, DCAF8, SPPL2B, PTCH1, DOK3, DIABLO, AGO3, TMPRSS2, ATP6V1C1, DUS4L-BCAP29, ASIC1, VPS26A, RELL1, SLC45A4, VSIG10, YEATS2,
ATL2, CGN, CACFD1, CD80, BCAM, CERS2, CRK, INTS6L, GLO1, CD46, GFPT1, SLC6A8, AL121758.1, AMOT, CSRNP3, PNKD, C6orf141, FEN1, ATP2B3, SMC1A, TMEM41B, TNFSF9, NKAPD1, SLC30A7, BTBD3,
TSPAN3, SEC14L5, PKIA, ANP32E, XPO6, PTPRD, SERINC1, USP38, RDH10, ADRB2, UNC13C, KCTD21, DPH3, LIPT2, VCL, ARL5B, GFOD1, NPTN, POFUT4, GREB1L, FOS, PARM1, FAM43A, PRPF38B, RAB28,
TRIM71, STX3, BLOC1S1, ATP8A2, FANCL, ZSCAN9, CD44, XRN1, BUD23, CTPS1, SNX5, XPNPEP1, INO80B-WBP1, AKT2, RBMS1, KATNAL1, MIER3, B4GALT4, CBR4, NCAM2, CHD4, ADAMTS1, DUSP2, TADA2B, PHYHIP,
TRAF6, METTL16, TCEAL4, SLAMF6, NCSTN, MIEF1, RIOK3, APBB3, QARS1, RFWD3, HIC2, MSANTD4, CARM1, POLQ, SNX27, PURB, DUSP7, PGM2L1, OVCA2, BRD4, SENP2, SORBS1, GATA6, SEZ6L, RNF139,
CLIC4, RFFL, KIF3C, ERO1A, CIAO1, CLCN7, RETREG3, SNX30, ZNF10, ACER2, MMP1, ACVR1B, TOM1L2, CLINT1, PLSCR3, RNMT, TTN, GANAB, USP21, TTL, ZNF451, LIMK2, GBP1, MMD, SPRYD4,
DIAPH2, CDC23, ARL5A, LYVE1, ARID3A, ERP29, RPS6KA3, AP1S1, HMMR, SLC20A1, CPEB4, MARCHF7, MED1, DAPK1, GOLGB1, TRPM4, YY1, DCAF15, COIL, ZNF343, AL031708.1, MAP4K3, GLB1, MACF1, NCOR1,
MGAT4C, TOMM20, UFM1, FOXRED1, GDF6, SLC2A12, SLC60A2, GLYR1, MPDZ, SOCS1, EIF2AK2, STAT3, ADM2, SLK, AMMECR1L, AC009070.1, KMT2D, TRAPPC1, STARD4, NCOA4, TFAP2A

microRNA: hsa-let-7d-5p
